CCA tRNA nucleotidyltransferase activity
Rattus norvegicus, Gene Ontology annotations

Catalysis of the reaction: a tRNA precursor + ATP + 2 CTP = a tRNA with a 3' CCA end + 3 diphosphate.

Identifier: GO:0004810
Parent terms: is a cytidylyltransferase activity; is a catalytic activity, acting on a tRNA
Aspect: molecular function
Evidence codes: IEA electronic annotation; ISO sequence orthology

Genes annotated directly (2):
- LOC100911093 (CCA tRNA nucleotidyltransferase 1, mitochondrial-like): enables, IEA
- Trnt1 (tRNA nucleotidyl transferase 1): enables, IEA; ISO
